Disease: Infantile-Onset Multisystem Neurologic, Endocrine, and Pancreatic Disease 1
Species: Homo sapiens
Database: Rat Genome Database disease ontology annotations
Identifier: DOID:9005516
Synonyms: IMNEPD1; PTRH2-related condition
Parent terms: is a Infantile-Onset Multisystem Neurologic, Endocrine, and Pancreatic Disease
Evidence codes: IAGP association of genotype and phenotype

Genes annotated directly (1):
- PTRH2 (peptidyl-tRNA hydrolase 2): IAGP from ClinVar; IAGP from OMIM; IAGP from ClinVar PMID:25741868
